# sesquiterpene synthase activity

Organism: Arabidopsis thaliana
Source: Gene Ontology annotations
Aspect: molecular function
Evidence codes: IBA biological aspect of ancestor; IDA direct assay

Catalysis of the reaction: trans,trans-farnesyl diphosphate = a sesquiterpene + diphosphate. Sesquiterpenes are terpenes containing three isoprene units, i.e. 15 carbons.

Genes annotated directly (3):
- TPS21 (terpene synthase 21): enables, IBA
- AT4G20230 (terpenoid synthase superfamily protein): enables, IBA
- AT3G25810 (Terpenoid cyclases/Protein prenyltransferases superfamily protein): enables, IDA PMID:12566586

Further genes annotated to more specific terms (1):
- TPS03 (terpene synthase 03)

Identifier: GO:0010334
Parent terms: is a terpene synthase activity
Child terms with annotated genes: alpha-farnesene synthase activity (1); (-)-E-beta-caryophyllene synthase activity (1); alpha-humulene synthase activity (1)
